GO term: glucuronyl-galactosyl-proteoglycan 4-alpha-N-acetylglucosaminyltransferase activity
Species: Mus musculus
Database: Gene Ontology annotations
Description: Catalysis of the reaction: 3-O-(beta-D-GlcA-(1->3)-beta-D-Gal-(1->3)-beta-D-Gal-(1->4)-beta-D-Xyl)-L-seryl-[protein] + UDP-N-acetyl-alpha-D-glucosamine = 3-O-(alpha-D-GlcNAc-(1->4)-beta-D-GlcA-(1->3)-beta-D-Gal-(1->3)-beta-D-Gal-(1->4)-beta-D-Xyl)-L-seryl-[protein] + H+ + UDP.
Identifier: GO:0001888
Parent terms: is a acetylglucosaminyltransferase activity
Aspect: molecular function
Evidence codes: EXP inferred from experiment; IEA electronic annotation; ISO sequence orthology; ISS sequence or structural similarity

Genes annotated directly (2):
- Extl2 (exostosin-like glycosyltransferase 2): enables, EXP PMID:12562774; IEA; ISO
- Extl3 (exostosin-like glycosyltransferase 3): enables, IEA; ISS; ISO
